MP_ABNORMAL_KIDNEY_ARTERIAL_BLOOD_VESSEL_MORPHOLOGY
Mus musculus, MSigDB 2026.2.Mm, Mammalian Phenotype Ontology

any structural anomaly of the network of tubes that supply blood to the renal tissues

Exact source: MP:0011309

Members (16):
Ace, Agt, Agtr1a, Apoe, Bmp5, Clcnkb, Enpp1, Fam20a, Foxc1, Lcat, Mir204, Nphs2, Ren1, Slc2a10, Vegfa, Wt1
